Organism: Homo sapiens
Source: miEAA, NPInter mature

microRNAs (40):
- hsa-miR-29c-3p
- hsa-miR-3148
- hsa-miR-374a-3p
- hsa-miR-625-3p
- hsa-miR-29b-2-5p
- hsa-miR-3126-3p
- hsa-miR-548s
- hsa-miR-619-3p
- hsa-miR-518c-3p
- hsa-miR-590-3p
- hsa-miR-365a-3p
- hsa-miR-103a-2-5p
- hsa-miR-200c-3p
- hsa-miR-377-3p
- hsa-miR-148a-3p
- hsa-miR-138-2-3p
- hsa-miR-93-3p
- hsa-miR-466
- hsa-miR-500a-3p
- hsa-miR-374b-3p
- hsa-miR-3065-3p
- hsa-miR-518a-3p
- hsa-miR-548c-3p
- hsa-miR-424-3p
- hsa-miR-29a-3p
- hsa-miR-518f-3p
- hsa-miR-875-3p
- hsa-miR-497-3p
- hsa-miR-15a-3p
- hsa-miR-200b-3p
- hsa-miR-107
- hsa-miR-429
- hsa-miR-3157-5p
- hsa-miR-4277
- hsa-miR-634
- hsa-miR-195-3p
- hsa-miR-15b-3p
- hsa-miR-148b-3p
- hsa-miR-589-3p
- hsa-miR-16-1-3p

microRNA set: TBCEL
